Set: rna catabolic process
Species: Homo sapiens
Database: Harmonizome dataset GO Biological Process Annotations 2015
Description: The chemical reactions and pathways resulting in the breakdown of RNA, ribonucleic acid, one of the two main type of nucleic acid, consisting of a long, unbranched macromolecule formed from ribonucleotides joined in 3',5'-phosphodiester linkage. (Gene Ontology, GO_0006401)
Link: http://amigo.geneontology.org/amigo/term/GO:0006401
Set type: biological process

Genes (215):
CASC3, RNH1, RPS3, TENT4B, EXOSC10, EIF3E, RPS4Y1, CNOT1, HNRNPD, DCP2, RPL32, CNOT10, RPL22, DCP1B, RPS16, EXOSC6, EXOSC3, AGO3, EXOSC1, GSPT2, EXOSC8, SMG8, RPS21, DDX6, RC3H1,
CNOT11, ERN2, ETF1, LSM2, ATM, ZFP36L2, DIS3L, RPL37A, CNOT9, ZFP36, RPLP0, UPF2, RPS4X, RPL3, RPL30, EIF4G1, RPL34, EXOSC9, RPL10A, CTIF, RNASEH2C, EXOSC4, ZPR1, RPL27, DHX34,
RPL7A, EIF4B, PABPC4, PPP2R2A, RPL4, EXOSC5, RNASEH1, CNOT12, RPL31, PARN, RNASE3, RPS29, RPS8, NCBP2, LSM1, RPLP2, POLR2D, RPL12, ERI1, XRN2, LIN28B, PATL1, SUPV3L1, LSM3, PAN3,
NCBP1, RPSA, RPS27A, RNASEH2A, RPS12, EXOSC2, PNRC2, RPS6, RPL8, TUT7, SMG7, RNPS1, RPS15A, PELO, RPL36A, RNASET2, ZFP36L1, CNOT2, AGO4, UPF1, CNOT3, RPS28, DROSHA, MTPAP, DIS3,
NANOS2, RPL15, PPP2CA, POLR2G, RPS14, RPL18A, RPL24, NOCT, EIF4A1, RNASE6, RPS15, RPL37, RPL23A, UPF3B, DNA2, KHSRP, NBAS, RPL6, CNOT8, PPP2R1A, RPL23, DIS3L2, SMG9, RPL7, RPL21,
GSPT1, RPL18, RPL41, RPS19, EDC3, POP1, RPLP1, DCP1A, RPS23, AGO1, SMG1, PABPC1, TUT4, LSM7, RPL11, RPL35A, RPS13, PPP1R8, RPL36, RPL28, RPL9, RPL3L, EXOSC7, RPL38, CNOT7,
TENT2, DXO, RPL39, RNASE2, XRN1, RPS5, SMG6, RPS2, RPL26, RPS27, RPL29, ABCE1, EIF4A2, RPL35, DCPS, OAS2, LIG1, EDC4, RPS20, EIF4E, TUT1, FEN1, RPL14, PAN2, RPS10,
RPS3A, MLH1, LIN28A, RNASEH2B, RPS17, UPF3A, RPS11, CNOT6L, ERN1, RPS7, RPS25, RPS24, RPS18, RBM8A, ZHX2, CNOT6, RPL5, RPL13, MAGOH, NUDT16, PYM1, CSDE1, RPL19, LSM5, EIF4A3,
RPL27A, RPS9, THRAP3, RPL13A, SMG5, RPL26L1, LSM4, PAIP1, RPL10, CNOT4, PNPT1, LSM6, DEDD2, ISG20, UBA52
